# chemical compound excretion: increased ((1->6)-beta-D-glucan)

Organism: Saccharomyces cerevisiae S288C
Source: Saccharomyces Genome Database phenotype annotations

Genes whose perturbation gives this phenotype (5):
- MTC4 (Mtc4p): null, classical genetics PMID:18628907
- ECM33 (Ecm33p): null, classical genetics PMID:18628907
- ARE2 (sterol acyltransferase): null, classical genetics PMID:18628907
- ASI2 (Asi2p): null, classical genetics PMID:18628907
- BRE4 (Bre4p): null, classical genetics PMID:18628907

Parent terms: is a chemical compound excretion: increased
